PLEKHG7 (Homo sapiens): relations recorded in curated interaction databases

PLEKHG7 interacts with AAAS (BioGRID) [PMID 33961781]; AARSD1 (IntAct/BioGRID) [PMID 28514442, 33961781]; ABCF3 (BioGRID) [PMID 33961781]; ADNP (BioGRID) [PMID 33961781]; AFG2B (BioGRID) [PMID 33961781]; AGXT (IntAct/BioGRID) [PMID 32296183]; AHR (BioGRID) [PMID 33961781]; ANKFY1 (IntAct/BioGRID) [PMID 32203420]; ANKHD1 (BioGRID) [PMID 33961781]; AP1G2 (BioGRID) [PMID 33961781]; AP5B1 (BioGRID) [PMID 33961781]; APAF1 (BioGRID) [PMID 33961781]; APBB2 (IntAct) [PMID 32814053]; ARAP3 (BioGRID) [PMID 33961781]; ARHGAP35 (BioGRID) [PMID 33961781]; ARHGEF10 (BioGRID) [PMID 33961781]; ARHGEF5 (BioGRID) [PMID 33961781]; ATXN1 (IntAct) [PMID 32814053]; BANP (BioGRID) [PMID 33961781]; BCAS3 (BioGRID) [PMID 33961781]; BCAS4 (BioGRID) [PMID 33961781]; BYSL (IntAct/BioGRID) [PMID 32203420]; CAMK2D (BioGRID) [PMID 33961781]; CAMK2G (BioGRID) [PMID 33961781]; CAPZA2 (BioGRID) [PMID 32203420].
PLEKHG7 interacts with CCP110 (BioGRID) [PMID 33961781]; CCT5 (IntAct) [PMID 32814053]; CCZ1 (BioGRID) [PMID 33961781]; CCZ1B (BioGRID) [PMID 33961781]; CDK11B (BioGRID) [PMID 33961781]; CDK7 (BioGRID) [PMID 33961781]; CHTF18 (BioGRID) [PMID 33961781]; CHUK (BioGRID) [PMID 33961781]; CIRBP (BioGRID) [PMID 32203420]; CLPB (BioGRID) [PMID 33961781]; CORO1B (IntAct/BioGRID) [PMID 30021884]; CPNE7 (BioGRID) [PMID 33961781]; CPSF2 (BioGRID) [PMID 32203420]; CTNND1 (IntAct/BioGRID) [PMID 32203420]; CUL7 (BioGRID) [PMID 33961781]; DLAT (IntAct/BioGRID) [PMID 32203420]; DMWD (IntAct) [PMID 32814053]; DNAAF5 (BioGRID) [PMID 33961781]; DNMBP (BioGRID) [PMID 33961781]; DVL2 (BioGRID) [PMID 33961781]; DYRK1B (BioGRID) [PMID 32203420]; EDRF1 (BioGRID) [PMID 33961781]; EIF3G (IntAct/BioGRID) [PMID 32203420]; ERF (BioGRID) [PMID 33961781]; ESRP2 (BioGRID) [PMID 33961781].
PLEKHG7 interacts with ETV3 (BioGRID) [PMID 33961781]; FAM91A1 (BioGRID) [PMID 33961781]; FCSK (BioGRID) [PMID 33961781]; FGFR3 (IntAct) [PMID 32814053]; FOXK2 (BioGRID) [PMID 33961781]; GPAT2 (BioGRID) [PMID 33961781]; GPD2 (IntAct/BioGRID) [PMID 28514442, 33961781]; GRIN2C (IntAct) [PMID 32814053]; GRN (IntAct) [PMID 32814053]; GSN (IntAct) [PMID 32814053]; HAUS3 (BioGRID) [PMID 33961781]; HAX1 (BioGRID) [PMID 33961781]; HDAC1 (IntAct/BioGRID) [PMID 30021884]; HDAC3 (BioGRID) [PMID 33961781]; HELZ (BioGRID) [PMID 33961781]; HOOK1 (BioGRID) [PMID 33961781]; HSPA8 (BioGRID) [PMID 33961781]; HSPB1 (IntAct) [PMID 32814053]; HTRA2 (BioGRID) [PMID 33961781]; HTT (IntAct) [PMID 32814053]; IFT122 (BioGRID) [PMID 33961781]; IFT140 (BioGRID) [PMID 33961781]; IQGAP3 (BioGRID) [PMID 33961781]; IRAK1 (BioGRID) [PMID 33961781]; KIAA1671 (BioGRID) [PMID 33961781].
PLEKHG7 interacts with KIF1B (IntAct) [PMID 32814053]; LARP4B (BioGRID) [PMID 33961781]; LBR (BioGRID) [PMID 32203420]; LRBA (BioGRID) [PMID 33961781]; LSS (BioGRID) [PMID 33961781]; MAGED1 (IntAct/BioGRID) [PMID 32203420, 33961781]; MAP7 (BioGRID) [PMID 33961781]; MAT2A (IntAct/BioGRID) [PMID 32203420]; MEX3D (BioGRID) [PMID 33961781]; MGAT5B (BioGRID) [PMID 32296183]; MKS1 (BioGRID) [PMID 33961781]; MNAT1 (BioGRID) [PMID 33961781]; MROH6 (BioGRID) [PMID 33961781]; MTMR1 (BioGRID) [PMID 33961781]; MTR (BioGRID) [PMID 33961781]; MTUS1 (BioGRID) [PMID 33961781]; MYCBP (IntAct/BioGRID) [PMID 32203420]; N4BP2L2 (BioGRID) [PMID 33961781]; NAB2 (BioGRID) [PMID 33961781]; NAV1 (BioGRID) [PMID 33961781]; NCDN (BioGRID) [PMID 33961781]; NEK9 (BioGRID) [PMID 33961781]; NF2 (IntAct) [PMID 32814053]; NLRP2 (BioGRID) [PMID 33961781]; ODAD2 (BioGRID) [PMID 33961781].
PLEKHG7 interacts with OXSR1 (BioGRID) [PMID 33961781]; PALD1 (BioGRID) [PMID 33961781]; PDHA1 (BioGRID) [PMID 32203420]; PER1 (BioGRID) [PMID 33961781]; PEX1 (BioGRID) [PMID 33961781]; PEX6 (BioGRID) [PMID 33961781]; PI4KA (BioGRID) [PMID 33961781]; PLEKHG4 (BioGRID) [PMID 33961781]; PNLIPRP2 (BioGRID) [PMID 33961781]; PNPLA2 (BioGRID) [PMID 33961781]; POGK (BioGRID) [PMID 33961781]; POLD1 (BioGRID) [PMID 33961781]; POLE (BioGRID) [PMID 33961781]; PPIP5K1 (BioGRID) [PMID 33961781]; PPT1 (IntAct) [PMID 32814053]; PRAME (BioGRID) [PMID 33961781]; PRKAB2 (IntAct/BioGRID) [PMID 32296183]; PRKN (IntAct) [PMID 32814053]; PTGES3L-AARSD1 (IntAct/BioGRID) [PMID 28514442, 33961781]; RAB7A (IntAct) [PMID 32814053]; RAD17 (BioGRID) [PMID 33961781]; RALGAPB (IntAct/BioGRID) [PMID 28514442, 33961781]; RECQL4 (BioGRID) [PMID 33961781]; RFC3 (BioGRID) [PMID 33961781]; RGL3 (BioGRID) [PMID 33961781].
PLEKHG7 interacts with RICTOR (BioGRID) [PMID 33961781]; RIN1 (BioGRID) [PMID 33961781]; RLIM (BioGRID) [PMID 33961781]; RNF11 (IntAct) [PMID 32814053]; RNF123 (BioGRID) [PMID 33961781]; RPS27A (BioGRID) [PMID 32203420]; RPS6KA4 (BioGRID) [PMID 33961781]; RTEL1 (BioGRID) [PMID 33961781]; SF3A1 (IntAct/BioGRID) [PMID 32203420]; SF3A2 (BioGRID) [PMID 32203420]; SHKBP1 (BioGRID) [PMID 33961781]; SLFN5 (BioGRID) [PMID 33961781]; SMG8 (BioGRID) [PMID 33961781]; SNCA (IntAct) [PMID 32814053]; SNRNP70 (BioGRID) [PMID 32203420]; SNTB2 (BioGRID) [PMID 33961781]; SNX6 (BioGRID) [PMID 33961781]; SPG11 (BioGRID) [PMID 33961781]; SPRED1 (IntAct) [PMID 32814053]; SPTLC1 (IntAct) [PMID 32814053]; SYMPK (BioGRID) [PMID 33961781]; TANGO6 (BioGRID) [PMID 33961781]; TBCD (BioGRID) [PMID 33961781]; TCF7L2 (BioGRID) [PMID 33961781]; TOMM5 (BioGRID) [PMID 33961781].
PLEKHG7 interacts with TRIM32 (BioGRID) [PMID 33961781]; TRIM33 (BioGRID) [PMID 33961781]; TRIM65 (BioGRID) [PMID 33961781]; TRIM7 (BioGRID) [PMID 33961781]; TSC1 (IntAct) [PMID 32814053]; TTC19 (IntAct/BioGRID) [PMID 28514442, 33961781]; TTF2 (BioGRID) [PMID 33961781]; TUBA1A (BioGRID) [PMID 33961781]; TUBA1C (BioGRID) [PMID 33961781]; TUBA4A (IntAct/BioGRID) [PMID 28514442]; TUBB (BioGRID) [PMID 33961781]; TUBB8 (BioGRID) [PMID 33961781]; TUBGCP6 (BioGRID) [PMID 33961781]; UBQLN1 (IntAct) [PMID 32814053]; USP34 (BioGRID) [PMID 33961781]; VPS18 (BioGRID) [PMID 33961781]; VPS33A (BioGRID) [PMID 33961781]; VPS41 (BioGRID) [PMID 33961781]; WDR36 (BioGRID) [PMID 33961781]; WDR59 (BioGRID) [PMID 33961781]; WDR81 (BioGRID) [PMID 33961781]; WFS1 (IntAct) [PMID 32814053]; ZNG1C (BioGRID) [PMID 33961781]; ZSWIM8 (BioGRID) [PMID 33961781].